Organism: Homo sapiens
Source: miEAA, NPInter precursor

microRNAs (1):
- hsa-mir-6838

microRNA set: SAP30BP
